# ritonavir

Organism: Homo sapiens
Source: DrugCentral

Targets (16):
- ABCB1 (ATP binding cassette subfamily B member 1): pIC50 5.83; transporter
- AVPR1A (arginine vasopressin receptor 1A): pKi 5.303; gpcr
- CYP2C9 (cytochrome P450 family 2 subfamily C member 9): pIC50 7.796; enzyme
- CYP2D6 (cytochrome P450 family 2 subfamily D member 6 (gene/pseudogene)): pIC50 4.301; enzyme
- CYP3A4 (cytochrome P450 family 3 subfamily A member 4): pIC50 7.55; enzyme
- CYP3A5 (cytochrome P450 family 3 subfamily A member 5): inhibitor; pKi 6.92; enzyme
- NR1I2 (nuclear receptor subfamily 1 group I member 2): nuclear hormone receptor
- OPRK1 (opioid receptor kappa 1): pKi 5.263; gpcr
- OPRM1 (opioid receptor mu 1): pKi 4.575; gpcr
- SLC22A1 (solute carrier family 22 member 1): pIC50 4.47; transporter
- SLC22A2 (solute carrier family 22 member 2): pIC50 4.61; transporter
- SLC47A1 (solute carrier family 47 member 1): pIC50 7.1; transporter
- SLC47A2 (solute carrier family 47 member 2): pIC50 5.36; transporter
- TACR2 (tachykinin receptor 2): pKi 6.058; gpcr
- TBXAS1 (thromboxane A synthase 1): pIC50 7.119; enzyme
- UGT1A1 (UDP glucuronosyltransferase family 1 member A1): inhibitor; pIC50 5.77; enzyme
